Bordetella Infections
Rattus norvegicus, Rat Genome Database disease ontology annotations

Infections with bacteria of the genus BORDETELLA.

Identifier: DOID:9007021
Synonyms: bordetella infection; Bordetella Infectious disease
Parent terms: is a Gram-Negative Bacterial Infections
Child terms with annotated genes: pertussis (1)
Evidence codes: ISO sequence orthology

Genes annotated directly (1):
- Cxcl2 (C-X-C motif chemokine ligand 2): ISO PMID:20065113

Further genes annotated to more specific terms (1):
- Spink1 (serine peptidase inhibitor, Kazal type 1)
